RNA accumulation: increased (catechol)
Saccharomyces cerevisiae S288C, Saccharomyces Genome Database phenotype annotations

Parent terms: is a RNA accumulation: increased

Genes whose perturbation gives this phenotype (1):
- ERG6 (sterol 24-C-methyltransferase): null, classical genetics, 2-fold or greater upregulation of the mRNA of 20 genes that encode membrane-related proteins includi PMID:38450166; null, classical genetics, 2-fold or greater upregulation of the mRNA of several genes encoding cell wall proteins including: F PMID:38450166; null, classical genetics, 2-fold or greater upregulation of the mRNA of several genes encoding proteins involved in steroid bi PMID:38450166
